Organism: Sus scrofa
Source: Gene Ontology annotations
Aspect: biological process
Evidence codes: IEA electronic annotation

Genes annotated directly (1):
- LRRK2 (leucine rich repeat kinase 2): involved in, IEA

Further genes annotated to more specific terms (1):
- BORCS5 (BLOC-1 related complex subunit 5)

GO term: regulation of synaptic vesicle transport
Any process that modulates the frequency, rate or extent of synaptic vesicle transport.
Identifier: GO:1902803
Parent terms: is a regulation of cellular process; is a regulation of transport
Regulates: regulates synaptic vesicle transport
Child terms with annotated genes: positive regulation of synaptic vesicle transport (1); regulation of anterograde synaptic vesicle transport (1)
